Plasma cell, Lymph node, Hodgkin Lymphoma
Homo sapiens, CellMarker 2.0

Cell Ontology: CL:0000786
Papers: Hodgkin lymphoma. Nature reviews. Disease primers 2020 (PMID 32703953)
Tissue: Lymph node
Condition: Hodgkin Lymphoma

Marker genes (1):
- IRF4 (interferon regulatory factor 4): review (PMID 32703953)
